Phenotype: small dorsal root ganglion
Species: Mus musculus
Database: Mouse Genome Informatics, Mammalian Phenotype annotations of single-gene genotypes
Description: reduced size a group of sensory nerve cell bodies located on the dorsal spinal roots within the vertebral column
Identifier: MP:0000964
Synonyms: decreased dorsal root ganglion size; reduced dorsal root ganglion size; small DRG; small spinal ganglion
Parent terms: is a abnormal dorsal root ganglion morphology
Child terms with annotated genes: dorsal root ganglion hypoplasia (5)

Genes whose perturbation gives this phenotype (21):
- Erbb3 (erb-b2 receptor tyrosine kinase 3): Erbb3<tm1Cbm>/Erbb3<tm1Cbm> PMID:9338783; Erbb3<tm2Cbm>/Erbb3<tm2Cbm> PMID:9338783
- Rb1 (RB transcriptional corepressor 1): Rb1<tm1Brd>/Rb1<tm1Brd> PMID:1406932
- Mycn (Mycn proto-oncogene, bHLH transcription factor): Mycn<tm1Fwa>/Mycn<tm1Fwa> PMID:1459450; Mycn<tm1Knd>/Mycn<tm1Knd> PMID:8404543; Mycn<tm1Par>/Mycn<tm1Par> PMID:1459449
- Fkbp8 (FK506 binding protein 8): Fkbp8<tm1Tili>/Fkbp8<tm1Tili> PMID:15105374
- Vcl (vinculin): Vcl<tm1Eda>/Vcl<tm1Eda> PMID:9486805
- Nmnat2 (nicotinamide nucleotide adenylyltransferase 2): Nmnat2<Tn(sb-Tyr)2172.P9KK4BOve>/Nmnat2<Tn(sb-Tyr)2172.P9KK4BOve> PMID:23082226
- Prdm12 (PR domain containing 12): Prdm12<tm1Ejbd>/Prdm12<tm1Ejbd> PMID:30917309
- Shc2 (SHC (Src homology 2 domain containing) transforming protein 2): Shc2<tm1Paw>/Shc2<tm1Paw> PMID:11163269
- Bdnf (brain derived neurotrophic factor): Bdnf<tm1Lfr>/Bdnf<tm1Lfr> PMID:8137432; Bdnf<tm1Par>/Bdnf<tm1Par> PMID:10681461; Bdnf<tm1Tbn>/Bdnf<tm1Tbn> PMID:7568031
- Rpgrip1l (Rpgrip1-like): Rpgrip1l<tm1a(EUCOMM)Wtsi>/Rpgrip1l<tm1a(EUCOMM)Wtsi>
- Nrg1 (neuregulin 1): Nrg1<tm1Lwr>/Nrg1<tm1Lwr> PMID:10707974
- Sox10 (SRY (sex determining region Y)-box 10): Sox10<Dom>/Sox10<Dom> PMID:9425902
- Ntrk2 (neurotrophic tyrosine kinase, receptor, type 2): Ntrk2<tm1Bbd>/Ntrk2<tm1Bbd> PMID:8402890
- Gdnf (glial cell line derived neurotrophic factor): Gdnf<tm1Rosl>/Gdnf<tm1Rosl> PMID:8657308
- Pou4f1 (POU domain, class 4, transcription factor 1): Pou4f1<tm1Rsd>/Pou4f1<tm1Rsd> PMID:8955272
- Runx3 (runt related transcription factor 3): Runx3<tm1Yg>/Runx3<tm1Yg> PMID:12093746
- Zfp106 (zinc finger protein 106): Zfp106<tm1a(KOMP)Wtsi>/Zfp106<tm1a(KOMP)Wtsi> PMID:26604141
- Cited2 (Cbp/p300-interacting transactivator, with Glu/Asp-rich carboxy-terminal domain, 2): Cited2<tm1Bha>/Cited2<tm1Bha> PMID:11694877
- Ntrk1 (neurotrophic tyrosine kinase, receptor, type 1): Ntrk1<tm1Bbd>/Ntrk1<tm1Bbd> PMID:8145823; Ntrk1<tm1Par>/Ntrk1<tm1Par> PMID:10681461
- Dst (dystonin): Dst<Tg4>/Dst<Tg4> PMID:24381311; Dst<Gt(E182H05)Wrst>/Dst<Gt(E182H05)Wrst> PMID:25195653
- Ntf3 (neurotrophin 3): Ntf3<tm1Jae>/Ntf3<tm1Jae> PMID:7514502; Ntf3<tm1Lfr>/Ntf3<tm1Lfr> PMID:8208292; Ntf3<tm1Par>/Ntf3<tm1Par> PMID:10681461; 1 more

Further genes annotated to more specific terms (3):
- Ltap1 (lipid transport auxiliary protein 1)
- Ngf (nerve growth factor)
- Polb (polymerase (DNA directed), beta)
